# sucrose transport

Organism: Drosophila melanogaster
Source: Gene Ontology annotations
Aspect: biological process
Evidence codes: IDA direct assay; IEA electronic annotation

The directed movement of sucrose into, out of or within a cell, or between cells by means of some agent such as a transporter or pore. Sucrose is the disaccharide fructofuranosyl-glucopyranoside.

Genes annotated directly (2):
- lovit (loss of visual transmission): involved in, IEA
- Slc45-1 (Solute carrier family 45 member 1): involved in, IDA PMID:21586609

Shown not to apply (1):
- Tret1-1 (Trehalose transporter 1-1): involved in, IDA PMID:20035867

Identifier: GO:0015770
Parent terms: is a disaccharide transport
